# abnormal rod electrophysiology

Organism: Mus musculus (genes given as human orthologs)
Source: Harmonizome dataset MPO Gene-Phenotype Associations
Set type: phenotype
Association: gene-phenotype associations from phenotyping studies of knockout mice
Measurement: association by various assays depending on phenotype

any functional anomaly of dark adapted vision mediated by the rods (Mammalian Phenotype Ontology, MP_0004021)

Genes (78):
- ACTA2 (actin alpha 2, smooth muscle)
- AGTPBP1 (ATP/GTP binding carboxypeptidase 1)
- AIPL1 (AIP like 1 HSP90 co-chaperone)
- ASIC3 (acid sensing ion channel subunit 3)
- ATOH7 (atonal bHLH transcription factor 7)
- ATP8A2 (ATPase phospholipid transporting 8A2)
- BBS1 (Bardet-Biedl syndrome 1)
- C1QTNF5 (C1q and TNF related 5)
- CABP4 (calcium binding protein 4)
- CACNA1F (calcium voltage-gated channel subunit alpha1 F)
- CACNA2D4 (calcium voltage-gated channel auxiliary subunit alpha2delta 4)
- CCDC66 (coiled-coil domain containing 66)
- CEP290 (centrosomal protein 290)
- CHM (CHM Rab escort protein)
- CLCN2 (chloride voltage-gated channel 2)
- CNGB1 (cyclic nucleotide gated channel subunit beta 1)
- CPLX4 (complexin 4)
- CRX (cone-rod homeobox)
- DAB1 (DAB adaptor protein 1)
- DAG1 (dystroglycan 1)
- EGFLAM (EGF like, fibronectin type III and laminin G domains)
- ELOVL4 (ELOVL fatty acid elongase 4)
- ERC2 (ELKS/RAB6-interacting/CAST family member 2)
- FSCN2 (fascin actin-bundling protein 2, retinal)
- GABRR1 (gamma-aminobutyric acid type A receptor subunit rho1)
- GNAT1 (G protein subunit alpha transducin 1)
- GNB3 (G protein subunit beta 3)
- GNGT1 (G protein subunit gamma transducin 1)
- GPR179 (G protein-coupled receptor 179)
- GRK1 (G protein-coupled receptor kinase 1)
- GRM6 (glutamate metabotropic receptor 6)
- GUCA1A (guanylate cyclase activator 1A)
- GUCA1B (guanylate cyclase activator 1B)
- GUCY2D (guanylate cyclase 2D, retinal)
- GUCY2F (guanylate cyclase 2F, retinal)
- IRX6 (iroquois homeobox 6)
- LCA5 (lebercilin LCA5)
- LPCAT1 (lysophosphatidylcholine acyltransferase 1)
- MERTK (MER proto-oncogene, tyrosine kinase)
- MFRP (membrane frizzled-related protein)
- MITF (melanocyte inducing transcription factor)
- MPP4 (MAGUK p55 scaffold protein 4)
- NAGLU (N-acetyl-alpha-glucosaminidase)
- NR2E3 (nuclear receptor subfamily 2 group E member 3)
- NRL (neural retina leucine zipper)
- NTRK2 (neurotrophic receptor tyrosine kinase 2)
- NXNL1 (nucleoredoxin like 1)
- NXNL2 (nucleoredoxin like 2)
- NYX (nyctalopin)
- OTX2 (orthodenticle homeobox 2)
- PDE6B (phosphodiesterase 6B)
- PEX1 (peroxisomal biogenesis factor 1)
- PLCB4 (phospholipase C beta 4)
- PROM1 (prominin 1)
- PRPF3 (pre-mRNA processing factor 3)
- PRPH2 (peripherin 2)
- RDH13 (retinol dehydrogenase 13)
- RELN (reelin)
- RGPD1 (RANBP2 like and GRIP domain containing 1)
- RGS11 (regulator of G protein signaling 11)
- RGS7 (regulator of G protein signaling 7)
- RGS9 (regulator of G protein signaling 9)
- RHO (rhodopsin)
- ROM1 (retinal outer segment membrane protein 1)
- RP1 (RP1 axonemal microtubule associated)
- RP1L1 (RP1 like 1)
- RPE65 (retinoid isomerohydrolase RPE65)
- RPGR (retinitis pigmentosa GTPase regulator)
- RPGRIP1 (RPGR interacting protein 1)
- SAG (S-antigen visual arrestin)
- SAXO6 (stabilizer of axonemal microtubules 6)
- SLC4A7 (solute carrier family 4 member 7)
- STRA6 (signaling receptor and transporter of retinol STRA6)
- SV2B (synaptic vesicle glycoprotein 2B)
- TRPM1 (transient receptor potential cation channel subfamily M member 1)
- TULP1 (TUB like protein 1)
- UNC13B (unc-13 homolog B)
- WHRN (whirlin)

Link: http://www.informatics.jax.org/searches/Phat.cgi?id=MP:0004021
